Organism: Macaca mulatta
Source: Gene Ontology annotations
Aspect: biological process
Evidence codes: IEA electronic annotation

Genes annotated directly (1):
- NR1H4 (nuclear receptor subfamily 1 group H member 4): involved in, IEA

GO term: positive regulation of ammonia assimilation cycle
Any process that activates or increases the frequency, rate or extent of ammonia assimilation cycle.
Identifier: GO:2001250
Synonyms: positive regulation of glutamate metabolic process via glutamine and ammonia; positive regulation of glutamate metabolism via glutamine and ammonia
Parent terms: is a positive regulation of amino acid metabolic process; is a positive regulation of nitrogen utilization; is a positive regulation of small molecule metabolic process; is a regulation of ammonia assimilation cycle
Regulates: positively regulates ammonia assimilation cycle
